Organism: Homo sapiens
Source: Enrichr library Rare Diseases AutoRIF ARCHS4 Predictions
Set type: genes associated with a disease
Resource: https://amp.pharm.mssm.edu/geneshot/

Genes (200):
AC013461.1, ACSL1, ACTA1, ACTN2, ADSS1, ALPK3, AMPD1, ANKRD23, ANO6, ANXA11, APOBEC2, ARAP1, ARHGAP31, ARHGEF11, ASB10, ASB2, ATP2A1, ATP2A2, BCL3, BIN1, C10orf71, CA3, CACNA1S, CACNG1, CASQ1,
CEBPB, CH17-472G23.4, CHMP4B, CKM, CKMT2, CLIC5, CMYA5, COQ8A, CORO6, COX6A2, CRAT, CSRP3, CTSZ, DCAF6, DENND5A, DHRS7C, DNASE1L1, EHBP1L1, ENG, ENO3, FBP2, FBXO40, FCGRT, FHL1, FHL3,
FITM1, FLII, FOSL2, FOXO4, FXYD1, FYCO1, GNAI2, GNS, GRN, GSN, GYS1, H6PD, HJV, HSPB2-C11orf52, HSPB6, HSPB8, IGF2R, IL13RA1, JPH2, KIF13A, KIF1C, KLF9, KLHL38, KLHL40, KLHL41,
LAMB2, LAMP1, LDB3, LDHD, LIMS2, LMOD2, LRP1, LRP10, LRRC14B, LRRC39, MAN2B1, MAP4, MAPKAPK2, MB, MEF2D, MFN2, MGAT1, MOB3C, MVP, MYADML2, MYBPC1, MYBPC2, MYF6, MYH2, MYH9,
MYL1, MYLK2, MYO18A, MYO9B, MYOM1, MYOM2, MYOM3, MYOT, MYOZ1, MYPN, NDST1, NEB, NFE2L1, NIBAN1, NRAP, NT5C1A, NUCB1, OBSCN, OGDH, OPTN, PACSIN3, PDE4DIP, PDLIM3, PEBP4, PERM1,
PFKFB1, PFKFB3, PGAM2, PGM1, PICALM, PLEKHM2, PLEKHO2, PLPP7, PLXND1, PPP1R3A, PPP1R3C, PRKACA, PROB1, PYGM, RAPGEF1, RHOQ, RP11-766F14.2, RPL3L, RPL7P3, RXRA, RYR1, SAMD4A, SBNO2, SCN4A, SETD7,
SGCA, SHISA4, SIRPA, SLC12A4, SLN, SMCO1, SMTNL1, SMTNL2, SMYD1, SNTA1, SPEG, SRL, STAC3, STYXL2, SVIL, SYNPO, SYPL2, TBC1D2B, TCAP, TCEA3, TFE3, TGFBR2, TLN1, TMBIM1, TMEM127,
TMEM38A, TMOD4, TNIP1, TNNC1, TNNC2, TNNI2, TNNT1, TNNT3, TNS1, TNS3, TOM1, TPCN1, TPM2, TRDN, TRIM54, TRIP10, TXLNB, UCP3, UNC45B, USP13, WDTC1, WI2-1896O14.1, XIRP2, YBX3, ZBTB47

Gene list: Dystrophinopathy
